Fosl1
Mus musculus, miEAA, TransmiR Transcription factors precursor

microRNAs (237):
mmu-mir-1894, mmu-mir-6957, mmu-mir-6973b, mmu-mir-206, mmu-mir-7050, mmu-mir-770, mmu-mir-6958, mmu-mir-5114, mmu-mir-132, mmu-mir-7039, mmu-mir-33, mmu-mir-568, mmu-mir-3971, mmu-mir-92a-1, mmu-mir-9-1, mmu-mir-1929, mmu-mir-7649, mmu-mir-6541, mmu-mir-7119, mmu-mir-7677, mmu-mir-6969, mmu-mir-378a, mmu-mir-214, mmu-mir-6931, mmu-mir-3471-1,
mmu-mir-7665, mmu-mir-129-1, mmu-mir-5622, mmu-mir-29b-1, mmu-mir-721, mmu-mir-6236, mmu-mir-5103, mmu-mir-1906-1, mmu-mir-29b-2, mmu-mir-3102, mmu-mir-12196, mmu-mir-139, mmu-mir-7078, mmu-mir-8098, mmu-mir-8111, mmu-mir-6539, mmu-mir-1839, mmu-mir-7061, mmu-mir-5710, mmu-mir-6962, mmu-mir-5129, mmu-mir-143, mmu-mir-7028, mmu-mir-7004, mmu-mir-7672,
mmu-mir-7085, mmu-mir-1943, mmu-mir-5620, mmu-mir-6368, mmu-mir-686, mmu-mir-5618, mmu-mir-5130, mmu-mir-5619, mmu-mir-6352, mmu-mir-26a-2, mmu-mir-8120, mmu-mir-1945, mmu-mir-6374, mmu-mir-32, mmu-mir-6400, mmu-mir-3075, mmu-mir-12186, mmu-mir-6371, mmu-mir-1941, mmu-mir-6904, mmu-mir-365-2, mmu-mir-678, mmu-mir-12183, mmu-mir-7016, mmu-mir-6935,
mmu-mir-129-2, mmu-mir-1192, mmu-mir-145a, mmu-mir-7680, mmu-mir-6911, mmu-mir-12181, mmu-mir-7046, mmu-mir-6345, mmu-mir-698, mmu-mir-5046, mmu-mir-3097, mmu-mir-1938, mmu-mir-6985, mmu-mir-12193, mmu-mir-6996, mmu-mir-191, mmu-mir-203, mmu-mir-687, mmu-mir-7014, mmu-mir-3093, mmu-mir-7075, mmu-mir-6990, mmu-mir-6940, mmu-mir-1942, mmu-mir-12185,
mmu-mir-7077, mmu-mir-9769, mmu-mir-30c-1, mmu-mir-3081, mmu-mir-546, mmu-mir-3109, mmu-mir-12201, mmu-mir-877, mmu-mir-6546, mmu-mir-6365, mmu-mir-6928, mmu-mir-7687, mmu-mir-7071, mmu-mir-6968, mmu-mir-6376, mmu-mir-7090, mmu-mir-7118, mmu-mir-3108, mmu-mir-199a-2, mmu-mir-21a, mmu-mir-3057, mmu-mir-18a, mmu-mir-7022, mmu-mir-92b, mmu-mir-199a-1,
mmu-mir-7001, mmu-mir-6938, mmu-mir-491, mmu-mir-25, mmu-mir-148a, mmu-mir-343, mmu-mir-6380, mmu-mir-103-2, mmu-mir-29a, mmu-mir-196a-1, mmu-mir-125b-2, mmu-mir-12182, mmu-mir-378c, mmu-mir-106b, mmu-mir-8097, mmu-mir-7663, mmu-mir-6403, mmu-mir-26b, mmu-mir-6965, mmu-mir-7681, mmu-mir-12194, mmu-mir-30e, mmu-mir-6979, mmu-mir-6956, mmu-mir-101c,
mmu-mir-8095, mmu-mir-6917, mmu-mir-7008, mmu-mir-7017, mmu-mir-1970c, mmu-mir-6963, mmu-mir-7669, mmu-mir-688, mmu-mir-5124a, mmu-mir-3089, mmu-mir-19a, mmu-mir-425, mmu-mir-130a, mmu-mir-3074-1, mmu-mir-6926, mmu-mir-707, mmu-mir-7021, mmu-mir-125b-1, mmu-mir-708, mmu-mir-7656, mmu-mir-7032, mmu-mir-196b, mmu-mir-28c, mmu-mir-1947, mmu-mir-1956,
mmu-mir-6955, mmu-mir-692-1, mmu-mir-320, mmu-mir-6394, mmu-mir-12202, mmu-mir-6346, mmu-mir-12197, mmu-mir-17, mmu-mir-7057, mmu-mir-702, mmu-mir-744, mmu-mir-6896, mmu-mir-7226, mmu-mir-7079, mmu-mir-133b, mmu-mir-761, mmu-mir-7036b, mmu-mir-8115, mmu-mir-6390, mmu-mir-664, mmu-mir-7235, mmu-mir-22, mmu-mir-210, mmu-mir-30d, mmu-mir-29c,
mmu-mir-6922, mmu-mir-1960, mmu-mir-7034, mmu-mir-3084-1, mmu-mir-6399, mmu-mir-7688, mmu-mir-705, mmu-mir-212, mmu-mir-6914, mmu-mir-6997, mmu-mir-5113, mmu-mir-1962, mmu-mir-6999, mmu-mir-100, mmu-let-7a-2, mmu-mir-20a, mmu-mir-6391, mmu-mir-93, mmu-mir-7671, mmu-mir-30a, mmu-mir-12203, mmu-mir-7054, mmu-mir-7044, mmu-mir-12198, mmu-mir-6907,
mmu-mir-6945, mmu-mir-6921, mmu-mir-7031, mmu-mir-7220, mmu-mir-1905, mmu-mir-6977, mmu-mir-6950, mmu-mir-3060, mmu-mir-19b-1, mmu-mir-6998, mmu-mir-12184, mmu-mir-1198
